Organism: Mus musculus
Source: miEAA, GO Annotations indirect mature

microRNAs (56):
- mmu-miR-217-5p
- mmu-miR-374b-5p
- mmu-miR-335-3p
- mmu-miR-17-5p
- mmu-miR-381-3p
- mmu-miR-539-3p
- mmu-miR-365-3p
- mmu-miR-344e-3p
- mmu-miR-19a-3p
- mmu-miR-1897-5p
- mmu-miR-1264-3p
- mmu-miR-696
- mmu-miR-23a-5p
- mmu-miR-340-5p
- mmu-miR-466h-5p
- mmu-miR-5101
- mmu-miR-106b-5p
- mmu-miR-466f-5p
- mmu-miR-466m-5p
- mmu-miR-466j
- mmu-miR-214-3p
- mmu-miR-669f-3p
- mmu-miR-18a-5p
- mmu-miR-466q
- mmu-miR-466d-5p
- mmu-miR-3969
- mmu-miR-148a-3p
- mmu-miR-499-5p
- mmu-miR-205-5p
- mmu-miR-369-3p
- mmu-miR-5126
- mmu-miR-466i-5p
- mmu-miR-669m-5p
- mmu-miR-410-3p
- mmu-miR-324-3p
- mmu-miR-20b-5p
- mmu-miR-494-3p
- mmu-miR-144-3p
- mmu-miR-3473a
- mmu-miR-19b-3p
- mmu-miR-152-3p
- mmu-miR-223-3p
- mmu-miR-26a-5p
- mmu-miR-93-5p
- mmu-miR-344d-3p
- mmu-miR-568
- mmu-miR-466l-5p
- mmu-miR-486a-5p
- mmu-miR-21a-5p
- mmu-miR-20a-5p
- mmu-miR-26b-5p
- mmu-miR-687
- mmu-miR-301a-3p
- mmu-miR-106a-5p
- mmu-miR-466k
- mmu-miR-216a-5p

microRNA set: negative regulation of potassium ion transmembrane transporter activity (GO:1901017)
